PD182464
Homo sapiens, Probes & Drugs

Targets (16):
- GABRA1 (gamma-aminobutyric acid type A receptor subunit alpha1): biochemical pActivity 5.02
- GABRA2 (gamma-aminobutyric acid type A receptor subunit alpha2): biochemical pActivity 5.02
- GABRA3 (gamma-aminobutyric acid type A receptor subunit alpha3): biochemical pActivity 5.02
- GABRA4 (gamma-aminobutyric acid type A receptor subunit alpha4): biochemical pActivity 5.02
- GABRA5 (gamma-aminobutyric acid type A receptor subunit alpha5): biochemical pActivity 5.02
- GABRA6 (gamma-aminobutyric acid type A receptor subunit alpha6): biochemical pActivity 5.02
- GABRB1 (gamma-aminobutyric acid type A receptor subunit beta1): biochemical pActivity 5.02
- GABRB2 (gamma-aminobutyric acid type A receptor subunit beta2): biochemical pActivity 5.02
- GABRB3 (gamma-aminobutyric acid type A receptor subunit beta3): biochemical pActivity 5.02
- GABRD (gamma-aminobutyric acid type A receptor subunit delta): biochemical pActivity 5.02
- GABRE (gamma-aminobutyric acid type A receptor subunit epsilon): biochemical pActivity 5.02
- GABRG1 (gamma-aminobutyric acid type A receptor subunit gamma1): biochemical pActivity 5.02
- GABRG2 (gamma-aminobutyric acid type A receptor subunit gamma2): biochemical pActivity 5.02
- GABRG3 (gamma-aminobutyric acid type A receptor subunit gamma3): biochemical pActivity 5.02
- GABRP (gamma-aminobutyric acid type A receptor subunit pi): biochemical pActivity 5.02
- GABRQ (gamma-aminobutyric acid type A receptor subunit theta): biochemical pActivity 5.02
